# acetylcholine receptor inhibitor activity

Organism: Rattus norvegicus
Source: Gene Ontology annotations
Aspect: molecular function
Evidence codes: IBA biological aspect of ancestor; IDA direct assay; IEA electronic annotation; ISO sequence orthology

Binds to and stops, prevents or reduces the activity of an acetylcholine receptor.

Genes annotated directly (2):
- Ly6e (lymphocyte antigen 6 family member E): enables, ISO
- Lypd6 (Ly6/Plaur domain containing 6): enables, IDA PMID:27344019; IBA; IEA; ISO

Genes annotated directly: enables, IBA; ISO (4):
Ly6g6d Ly6h Lynx1 Lypd1

Genes annotated directly: enables, IBA (5):
- Ly6al1 (lymphocyte antigen 6 complex, locus A like 1)
- Ly6i (lymphocyte antigen 6 complex, locus I)
- Pate14 (prostate and testis expressed 14)
- Pate14l1 (prostate and testis expressed 14 like 1)
- Slurp2 (secreted Ly6/Plaur domain containing 2)

Identifier: GO:0030550
Parent terms: is a signaling receptor inhibitor activity; is a acetylcholine receptor regulator activity
